Organism: Homo sapiens
Source: CellMarker 2.0
Tissue: Adrenal gland
Condition: normal

Marker genes (2):
- CHRNA3 (cholinergic receptor nicotinic alpha 3 subunit): experiment (PMID 34493726)
- NCAM1 (neural cell adhesion molecule 1): reported as CD56; experiment (PMID 12915688)

Cell type: Chromaffin cell, Adrenal gland
Cell Ontology: CL:0000166
Papers: Isolation of definitive zone and chromaffin cells based upon expression of CD56 (neural cell adhesion molecule) in the human fetal adrenal gland. The Journal of clinical endocrinology and metabolism 2003 (PMID 12915688) | Single-nuclei transcriptomes from human adrenal gland reveal distinct cellular identities of low and high-risk neuroblastoma tumors. Nature communications 2021 (PMID 34493726)
